Gene set: LINC00350
Species: Homo sapiens
Database: Enrichr library lncHUB lncRNA Co-Expression
Set type: genes whose expression correlates most with the named gene across public RNA-seq samples
Resource: https://amp.pharm.mssm.edu/lnchub/

Genes (100):
ACKR4, ACP3, ALG10B, AMER3, ANKRD34B, ARHGAP28, ASPHD1, BNC2, C19orf48P, C20orf173, CACNA1D, CCDC154, CCT8L2, CDH7, CRIP2, CT45A10, DAZ1, DAZ2, DAZ3, DAZ4, DCX, DEFB116, DHRS13, DLX1, FAAH,
FBLL1, FIMP1, FREM3, GAST, GKN1, GKN2, GNB2, GPR135, GRIN2A, HDAC10, HOXB13, INTS10, KCNE2, KRTAP5-1, LCLAT1, LINGO2, LRRC56, LRRC7, LSM11, MAPK11, MAPK12, MARCHF4, MICU2, MPHOSPH8, MRPL57,
NDRG3, NEFH, NPDC1, OGN, OR13H1, OR2D2, OR4A15, OR4D9, OR51D1, OR51E1, OR8B12, OR8J3, PABPC1L2A, PABPC1L2B, PCDHB10, PCDHB12, PEX10, PHF12, PHF21B, PRAC1, PRAMEF18, PRKD1, PTP4A3, RAB23, RAC3,
RERE, RNF144A, SAP18, SCRT2, SLC22A3, SLC35F2, SLC45A1, SMIM32, SMIM36, SNAPC4, STXBP5, TECTB, TMEFF2, TMEM121B, TRIM46, TRIM52, TRIM68, TTC32, TXNDC16, USP43, ZDHHC20, ZIM3, ZMYM2, ZMYM5, ZNF764
